# substantia propria of cornea development

Organism: Macaca mulatta
Source: Gene Ontology annotations
Aspect: biological process
Evidence codes: IEA electronic annotation

The process whose specific outcome is the progression of a substantia propria of cornea over time, from its formation to the mature structure.

Genes annotated directly (1):
- TGFB2 (transforming growth factor beta 2): involved in, IEA

Identifier: GO:1903701
Synonyms: corneal stroma development; stroma of cornea development
Parent terms: is a animal gross anatomical part developmental process
